Organism: Mus musculus
Source: miEAA, GO Annotations indirect mature

microRNAs (26):
- mmu-let-7b-5p
- mmu-miR-101b-3p
- mmu-miR-122-5p
- mmu-miR-125b-5p
- mmu-miR-129-1-3p
- mmu-miR-129-2-3p
- mmu-miR-144-3p
- mmu-miR-1896
- mmu-miR-1954
- mmu-miR-19a-3p
- mmu-miR-290a-5p
- mmu-miR-291b-3p
- mmu-miR-292a-5p
- mmu-miR-296-3p
- mmu-miR-298-5p
- mmu-miR-3087-3p
- mmu-miR-340-5p
- mmu-miR-3470b
- mmu-miR-350-3p
- mmu-miR-351-5p
- mmu-miR-425-5p
- mmu-miR-451a
- mmu-miR-669f-3p
- mmu-miR-687
- mmu-miR-875-5p
- mmu-miR-96-3p

microRNA set: negative regulation of lipid catabolic process (GO:0050995)
